# PLXND1

Organism: Homo sapiens
Source: miEAA, miRTarBase mature

microRNAs (97):
hsa-miR-6778-5p, hsa-miR-155-5p, hsa-miR-4498, hsa-miR-4752, hsa-miR-7156-3p, hsa-miR-4795-5p, hsa-miR-27a-3p, hsa-miR-8082, hsa-miR-4741, hsa-miR-6780b-5p, hsa-miR-6734-5p, hsa-miR-4534, hsa-miR-6851-5p, hsa-miR-4314, hsa-miR-4728-5p, hsa-miR-98-5p, hsa-miR-1184, hsa-miR-7106-5p, hsa-miR-3130-3p, hsa-miR-3689b-3p, hsa-miR-4492, hsa-miR-6810-5p, hsa-let-7i-5p, hsa-miR-4486, hsa-miR-3927-3p,
hsa-miR-6744-5p, hsa-miR-4652-5p, hsa-miR-1233-5p, hsa-miR-4458, hsa-miR-199a-5p, hsa-miR-1255b-5p, hsa-miR-4675, hsa-miR-3620-5p, hsa-miR-6785-5p, hsa-miR-6780a-5p, hsa-miR-4710, hsa-miR-5189-5p, hsa-miR-3143, hsa-miR-4500, hsa-miR-6794-5p, hsa-miR-552-3p, hsa-miR-4271, hsa-miR-4802-5p, hsa-miR-3187-5p, hsa-miR-6831-5p, hsa-miR-1914-3p, hsa-miR-149-3p, hsa-miR-4725-3p, hsa-miR-1285-3p, hsa-miR-6860,
hsa-miR-6883-5p, hsa-miR-376c-5p, hsa-miR-620, hsa-miR-4683, hsa-miR-376b-5p, hsa-miR-199b-5p, hsa-miR-5194, hsa-miR-1270, hsa-miR-6779-5p, hsa-miR-423-5p, hsa-miR-3689c, hsa-miR-3691-5p, hsa-miR-543, hsa-miR-4451, hsa-miR-3689a-3p, hsa-miR-1255a, hsa-miR-30b-3p, hsa-let-7e-5p, hsa-miR-92b-3p, hsa-miR-4716-3p, hsa-miR-3911, hsa-miR-762, hsa-miR-5001-5p, hsa-miR-4302, hsa-miR-335-5p,
hsa-miR-6829-5p, hsa-miR-8056, hsa-miR-378g, hsa-let-7f-5p, hsa-let-7d-5p, hsa-miR-3191-3p, hsa-miR-612, hsa-miR-1587, hsa-miR-27b-3p, hsa-let-7g-5p, hsa-miR-3689d, hsa-miR-6799-5p, hsa-let-7b-5p, hsa-let-7a-5p, hsa-miR-202-3p, hsa-miR-3144-5p, hsa-miR-767-5p, hsa-miR-1273h-5p, hsa-miR-3184-5p, hsa-miR-125b-5p, hsa-let-7c-5p, hsa-miR-4656
